microRNA set: necroptotic process (GO:0070266)
Species: Homo sapiens
Database: miEAA, GO Annotations indirect mature

microRNAs (267):
hsa-let-7e-5p, hsa-miR-106b-5p, hsa-miR-10a-5p, hsa-miR-1182, hsa-miR-1183, hsa-miR-1200, hsa-miR-1236-3p, hsa-miR-1245b-5p, hsa-miR-1257, hsa-miR-126-5p, hsa-miR-1273h-5p, hsa-miR-1276, hsa-miR-1282, hsa-miR-129-5p, hsa-miR-1290, hsa-miR-1304-3p, hsa-miR-130a-3p, hsa-miR-130b-3p, hsa-miR-1321, hsa-miR-142-3p, hsa-miR-143-5p, hsa-miR-148b-5p, hsa-miR-149-3p, hsa-miR-149-5p, hsa-miR-15a-5p,
hsa-miR-15b-5p, hsa-miR-16-5p, hsa-miR-17-5p, hsa-miR-181b-5p, hsa-miR-182-5p, hsa-miR-1827, hsa-miR-188-3p, hsa-miR-1909-3p, hsa-miR-1914-5p, hsa-miR-195-5p, hsa-miR-196b-3p, hsa-miR-197-3p, hsa-miR-203a-3p, hsa-miR-20a-5p, hsa-miR-20b-3p, hsa-miR-20b-5p, hsa-miR-21-3p, hsa-miR-21-5p, hsa-miR-211-3p, hsa-miR-218-5p, hsa-miR-23a-5p, hsa-miR-23b-5p, hsa-miR-2467-3p, hsa-miR-25-3p, hsa-miR-2682-3p,
hsa-miR-26b-5p, hsa-miR-301a-3p, hsa-miR-301b-3p, hsa-miR-302a-5p, hsa-miR-30b-3p, hsa-miR-30c-1-3p, hsa-miR-30c-2-3p, hsa-miR-3125, hsa-miR-3140-5p, hsa-miR-3142, hsa-miR-3156-3p, hsa-miR-3159, hsa-miR-3185, hsa-miR-32-5p, hsa-miR-320a-3p, hsa-miR-329-3p, hsa-miR-335-3p, hsa-miR-335-5p, hsa-miR-339-5p, hsa-miR-34a-5p, hsa-miR-34b-3p, hsa-miR-3606-5p, hsa-miR-3614-5p, hsa-miR-362-3p, hsa-miR-362-5p,
hsa-miR-363-3p, hsa-miR-3663-5p, hsa-miR-3666, hsa-miR-3667-3p, hsa-miR-367-3p, hsa-miR-3672, hsa-miR-3685, hsa-miR-3689a-3p, hsa-miR-3689b-3p, hsa-miR-3689c, hsa-miR-3692-5p, hsa-miR-371a-5p, hsa-miR-372-5p, hsa-miR-377-5p, hsa-miR-378a-5p, hsa-miR-383-5p, hsa-miR-384, hsa-miR-3916, hsa-miR-3929, hsa-miR-3940-5p, hsa-miR-3941, hsa-miR-3944-5p, hsa-miR-411-5p, hsa-miR-421, hsa-miR-4257,
hsa-miR-4270, hsa-miR-4280, hsa-miR-4284, hsa-miR-4295, hsa-miR-4301, hsa-miR-4311, hsa-miR-4312, hsa-miR-4325, hsa-miR-4423-5p, hsa-miR-4433a-3p, hsa-miR-4441, hsa-miR-4478, hsa-miR-4494, hsa-miR-4499, hsa-miR-4507, hsa-miR-4524a-3p, hsa-miR-4524b-3p, hsa-miR-4528, hsa-miR-4537, hsa-miR-454-3p, hsa-miR-4649-3p, hsa-miR-4659a-5p, hsa-miR-4659b-5p, hsa-miR-4716-5p, hsa-miR-4722-5p,
hsa-miR-4728-5p, hsa-miR-4739, hsa-miR-4746-3p, hsa-miR-4747-5p, hsa-miR-4751, hsa-miR-4756-5p, hsa-miR-4757-5p, hsa-miR-4768-3p, hsa-miR-4768-5p, hsa-miR-4772-3p, hsa-miR-4776-3p, hsa-miR-4781-3p, hsa-miR-4789-5p, hsa-miR-4790-3p, hsa-miR-4797-5p, hsa-miR-485-3p, hsa-miR-485-5p, hsa-miR-5004-5p, hsa-miR-500a-5p, hsa-miR-5011-5p, hsa-miR-5195-5p, hsa-miR-5196-5p, hsa-miR-519a-3p, hsa-miR-519b-3p, hsa-miR-519c-3p,
hsa-miR-519d-3p, hsa-miR-539-3p, hsa-miR-548a-5p, hsa-miR-548ab, hsa-miR-548ad-5p, hsa-miR-548ae-5p, hsa-miR-548ak, hsa-miR-548am-5p, hsa-miR-548ap-5p, hsa-miR-548aq-5p, hsa-miR-548ar-5p, hsa-miR-548as-5p, hsa-miR-548au-5p, hsa-miR-548ay-5p, hsa-miR-548b-5p, hsa-miR-548bb-5p, hsa-miR-548c-5p, hsa-miR-548d-5p, hsa-miR-548g-3p, hsa-miR-548h-5p, hsa-miR-548i, hsa-miR-548j-5p, hsa-miR-548n, hsa-miR-548o-5p, hsa-miR-548w,
hsa-miR-548y, hsa-miR-5571-3p, hsa-miR-5580-3p, hsa-miR-559, hsa-miR-5590-5p, hsa-miR-5680, hsa-miR-5690, hsa-miR-5707, hsa-miR-583, hsa-miR-603, hsa-miR-605-5p, hsa-miR-6071, hsa-miR-6073, hsa-miR-6086, hsa-miR-6124, hsa-miR-6131, hsa-miR-6132, hsa-miR-615-3p, hsa-miR-626, hsa-miR-635, hsa-miR-645, hsa-miR-6500-3p, hsa-miR-6501-5p, hsa-miR-6508-5p, hsa-miR-659-5p,
hsa-miR-665, hsa-miR-6722-3p, hsa-miR-6740-3p, hsa-miR-6744-3p, hsa-miR-6744-5p, hsa-miR-6746-3p, hsa-miR-6746-5p, hsa-miR-6754-5p, hsa-miR-6771-3p, hsa-miR-6771-5p, hsa-miR-6773-3p, hsa-miR-6774-5p, hsa-miR-6779-5p, hsa-miR-6780a-5p, hsa-miR-6781-3p, hsa-miR-6785-5p, hsa-miR-6788-5p, hsa-miR-6799-5p, hsa-miR-6808-5p, hsa-miR-6817-3p, hsa-miR-6828-3p, hsa-miR-6832-5p, hsa-miR-6833-3p, hsa-miR-6836-5p, hsa-miR-6839-3p,
hsa-miR-6840-3p, hsa-miR-6843-3p, hsa-miR-6845-3p, hsa-miR-6848-3p, hsa-miR-6859-5p, hsa-miR-6864-3p, hsa-miR-6872-3p, hsa-miR-6873-3p, hsa-miR-6873-5p, hsa-miR-6874-3p, hsa-miR-6876-3p, hsa-miR-6879-3p, hsa-miR-6883-5p, hsa-miR-6884-5p, hsa-miR-6890-3p, hsa-miR-6893-5p, hsa-miR-7106-5p, hsa-miR-7110-3p, hsa-miR-7154-3p, hsa-miR-7160-5p, hsa-miR-744-3p, hsa-miR-765, hsa-miR-7703, hsa-miR-7849-3p, hsa-miR-7975,
hsa-miR-7977, hsa-miR-8055, hsa-miR-8067, hsa-miR-8485, hsa-miR-877-3p, hsa-miR-887-5p, hsa-miR-890, hsa-miR-9-5p, hsa-miR-921, hsa-miR-922, hsa-miR-92a-3p, hsa-miR-92b-3p, hsa-miR-93-3p, hsa-miR-93-5p, hsa-miR-940, hsa-miR-942-5p, hsa-miR-9500
